Organism: Mus musculus
Source: miEAA, GO Annotations indirect mature

microRNAs (6):
- mmu-miR-686
- mmu-miR-674-5p
- mmu-miR-3473d
- mmu-miR-223-3p
- mmu-miR-5121
- mmu-miR-3967

microRNA set: DNA replication-dependent chromatin assembly (GO:0006335)
